GO term: interleukin-12 receptor binding
Species: Xenopus tropicalis
Database: Gene Ontology annotations
Description: Binding to an interleukin-12 receptor.
Identifier: GO:0005143
Parent terms: is a cytokine receptor binding; is a growth factor receptor binding
Aspect: molecular function
Evidence codes: IBA biological aspect of ancestor

Genes annotated directly (2):
- LOC100493914: enables, IBA
- il12b (interleukin 12B): enables, IBA
